RHPN1-AS1 (RHPN1 antisense RNA 1)
Homo sapiens, LncTarD

Positively regulated targets (2):
- SNAI2 (snail family transcriptional repressor 2): Osteosarcoma, ceRNA(miR-506), cell proliferation(+);cell invasion(+);cell migration(+);apoptosis process(-);tumor growth(+); PMID 32401134
- IGF2BP2 (insulin like growth factor 2 mRNA binding protein 2): Hepatocellular carcinoma, ceRNA(miR-596), cell proliferation(+);cell migration(+);apoptosis process(-); PMID 31692433

Negatively regulated targets (1):
- MIR4261 (microRNA 4261): Breast cancer, sponge, cell proliferation(+); PMID 31089812

Targets reported both ways (1):
- TP53 (tumor protein p53): Breast cancer, cell proliferation(+); PMID 31089812
